# post-Golgi vesicle-mediated transport (GO:0006892)

Organism: Drosophila melanogaster
Source: FlyEnrichr library GO Biological Process 2018
Set type: genes annotated to a Gene Ontology biological process

Genes (24):
Arf1, Arf4, CG15099, fidipidine, g, Gga, Lerp, Membrin, Rab14, scat, Sec10, Sec15, Sec3, Sec5, Sec8, Slh, Snap24, Snap25, strat, Sys1, Tomosyn, Vps52, Vti1a, Vti1b
